PMC10311050-mmc2.pdf-62-MAZ MAZ
Homo sapiens, Enrichr library Rummagene transcription factors

Study: PMC10311050
Set type: gene sets mined from supplementary tables of open-access papers
Resource: https://rummagene.com/

Genes (92):
- ABCC8 (ATP binding cassette subfamily C member 8)
- ACVRL1 (activin A receptor like type 1)
- ALK (ALK receptor tyrosine kinase)
- ARHGEF28 (Rho guanine nucleotide exchange factor 28)
- ARVCF (ARVCF delta catenin family member)
- ASPSCR1 (ASPSCR1 tether for SLC2A4, UBX domain containing)
- ATP6V0C (ATPase H+ transporting V0 subunit c)
- CCDC190 (coiled-coil domain containing 190)
- CD180 (CD180 molecule)
- CDC25B (cell division cycle 25B)
- CDC42SE1 (CDC42 small effector 1)
- CELF3 (CUGBP Elav-like family member 3)
- CEP295NL (CEP295 N-terminal like)
- CLIP4 (CAP-Gly domain containing linker protein family member 4)
- CREB3L4 (cAMP responsive element binding protein 3 like 4)
- DCLK1 (doublecortin like kinase 1)
- DNAJB12 (DnaJ heat shock protein family (Hsp40) member B12)
- DNAJB8 (DnaJ heat shock protein family (Hsp40) member B8)
- DOK2 (docking protein 2)
- ELAVL4 (ELAV like RNA binding protein 4)
- ENO3 (enolase 3)
- FAIM2 (Fas apoptotic inhibitory molecule 2)
- FAM163A (family with sequence similarity 163 member A)
- FBP1 (fructose-bisphosphatase 1)
- GALNT2 (polypeptide N-acetylgalactosaminyltransferase 2)
- GIT1 (GIT ArfGAP 1)
- GLI2 (GLI family zinc finger 2)
- GPR19 (G protein-coupled receptor 19)
- GRK5 (G protein-coupled receptor kinase 5)
- H4C1 (H4 clustered histone 1)
- H4C11 (H4 clustered histone 11)
- H4C12 (H4 clustered histone 12)
- H4C13 (H4 clustered histone 13)
- H4C14 (H4 clustered histone 14)
- H4C15 (H4 clustered histone 15)
- H4C16 (H4 histone 16)
- H4C2 (H4 clustered histone 2)
- H4C3 (H4 clustered histone 3)
- H4C4 (H4 clustered histone 4)
- H4C5 (H4 clustered histone 5)
- H4C6 (H4 clustered histone 6)
- H4C8 (H4 clustered histone 8)
- H4C9 (H4 clustered histone 9)
- HAND2 (heart and neural crest derivatives expressed 2)
- ID3 (inhibitor of DNA binding 3)
- IGF2BP1 (insulin like growth factor 2 mRNA binding protein 1)
- INSM2 (INSM transcriptional repressor 2)
- IRF2BPL (interferon regulatory factor 2 binding protein like)
- LMNA (lamin A/C)
- LYN (LYN proto-oncogene, Src family tyrosine kinase)
- MCC (MCC regulator of Wnt signaling pathway)
- MCHR1 (melanin concentrating hormone receptor 1)
- MEIS2 (Meis homeobox 2)
- MGST2 (microsomal glutathione S-transferase 2)
- MIDN (midnolin)
- MLF2 (myeloid leukemia factor 2)
- MMD (monocyte to macrophage differentiation associated)
- MXRA7 (matrix remodeling associated 7)
- NARS2 (asparaginyl-tRNA synthetase 2, mitochondrial)
- NCOR2 (nuclear receptor corepressor 2)
- NDRG4 (NDRG family member 4)
- NOS3 (nitric oxide synthase 3)
- PCDH1 (protocadherin 1)
- PCM1 (pericentriolar material 1)
- PDZD7 (PDZ domain containing 7)
- PEMT (phosphatidylethanolamine N-methyltransferase)
- PHOX2A (paired like homeobox 2A)
- PHOX2B (paired like homeobox 2B)
- PLCB3 (phospholipase C beta 3)
- PNPLA2 (patatin like domain 2, triacylglycerol lipase)
- PSMB5 (proteasome 20S subunit beta 5)
- RARA (retinoic acid receptor alpha)
- RCOR2 (REST corepressor 2)
- RPS21 (ribosomal protein S21)
- RUFY4 (RUN and FYVE domain containing 4)
- SAMD11 (sterile alpha motif domain containing 11)
- SATB1 (SATB homeobox 1)
- SCGB1A1 (secretoglobin family 1A member 1)
- SHC1 (SHC adaptor protein 1)
- SV2A (synaptic vesicle glycoprotein 2A)
- SYN2 (synapsin II)
- SYTL3 (synaptotagmin like 3)
- TBX4 (T-box transcription factor 4)
- TEAD1 (TEA domain transcription factor 1)
- TLE3 (TLE family member 3, transcriptional corepressor)
- TUBA1C (tubulin alpha 1c)
- UNC5C (unc-5 netrin receptor C)
- VWF (von Willebrand factor)
- WDR90 (WD repeat domain 90)
- ZFHX3 (zinc finger homeobox 3)
- ZMYND8 (zinc finger MYND-type containing 8)
- ZNF217 (zinc finger protein 217)
